Photoreceptor outer segment membrane
Homo sapiens, Enrichr library Jensen COMPARTMENTS

Set type: proteins located in a subcellular compartment
Resource: http://compartments.jensenlab.org/

Genes (14):
CDHR1, CNGA3, DHRS3, GNAT1, GNAT2, GNB1, NAPEPLD, OPN1LW, OPN1MW2, OPN1SW, PHLPP2, PROM1, RHO, ROM1
